scc-2 (Nipped-B-like protein scc-2)
Caenorhabditis elegans, GTRD 18.06

Method: at least one ChIP-seq meta-cluster of the factor in the promoter, -1000 to +100 bp from the transcription start site

Bound genes (467):
alg-1, ZK899.9, C25F6.26, mig-38, F15G9.t2, F57F5.t1, C26C6.13, Y71A12B.26, mgrn-1, F54D5.21, 21ur-10800, 21ur-13458, K12H4.5, F54C9.12, ech-2, T28F4.1, K05F1.6, F32B4.t1, sec-15, 21ur-963, lit-1, C51F7.4, C34C12.2, ceh-20, atad-3,
ins-39, F19C6.11, klc-1, H09I01.2, sgt-1, F57G12.6, 21ur-10734, Y71H2AM.20, F41D9.t3, 21ur-3341, WBGene00016041, 21ur-8623, 21ur-2361, F13E9.11, W06H8.6, F55A11.11, ZK154.4, C04G6.12, pck-2, tasp-1, M57.3, C01C4.5, cox-6B, 21ur-16, Y64H9A.1,
srz-98, C34G6.13, Y37A1B.336, eef-1A.2, C33G3.t2, his-15, F32E10.10, C41C4.9, 21ur-7216, K02F2.11, clec-126, H41C03.3, supr-1, F21C10.10, F26E4.14, nduc-2, hmg-1.2, C10C6.8, F17E5.2, F26F4.14, C05D2.12, F29F11.15, 21ur-944, Y105C5A.1268, gcy-33,
serp-1.1, R08C7.17, sls-1.9, nrde-2, W06H8.17, C17C3.22, ZK994.t2, madd-3, F46F2.12, C28G1.9, F44E5.14, mtcu-2, ftt-2, F07F6.8, C17C3.23, Y39G10AR.11, mir-62, F13C5.2, let-70, C27H5.9, ZK131.14, 21ur-3962, wts-1, set-16, C05D2.16,
hsp-60, zip-2, sls-2.1, Y17D7C.3, F40G9.6, M02F4.t2, C01G6.13, C25F6.11, R11.t2, C33G3.12, ife-3, C41G11.18, adm-2, unc-60, Y18D10A.4, Y67D8A.6, rpl-7A, C25F6.15, wrt-3, 21ur-8150, K01G5.10, 21ur-15028, mir-54, VF15C11L.1, ceh-38,
btbd-10, F33C8.7, mir-56, 21ur-15210, W09C5.12, W09G10.t2, scpl-3, K10C3.10, Y24D9A.10, C01B10.48, mir-52, iff-2, his-62, 21ur-842, T09B4.13, F09A5.11, 21ur-9399, 21ur-1357, dpy-23, 21ur-1645, F33C8.9, C03A3.2, T24B8.22, unc-112, K02E10.10,
tspo-1, ints-4, rte-1, 21ur-1261, wip-1, Y65B4BR.10, R160.11, ZK899.t1, 21ur-8662, D1046.6, coq-3, chst-1, tent-5, 21ur-10334, egl-4, gsp-1, aqp-2, C27H6.5, Y71A12B.12, F15G9.t1, 21ur-2427, Y37A1B.332, C02F12.t1, dhhc-9, F26E4.16,
D1046.t1, nurf-1, rpl-35, eat-6, his-68, cdc-48.1, pqn-51, ptrn-1, T27A8.8, nhl-2, F13D11.9, Y37A1B.337, pab-2, C17H12.31, F31F7.5, 21ur-11977, mnk-1, C18A11.13, set-26, cox-5A, ZK265.10, pbrm-1, 21ur-10524, F38B7.3, mir-58.1,
ZK154.5, his-67, lin-59, ahcy-1, Y111B2A.12, F54F2.13, F29F11.21, F38E11.14, hmp-1, F55G7.1, ZK899.10, eelo-2, sre-23, 21ur-10890, C09D8.11, C56E6.11, act-4, C33A11.2, F13D11.7, hsp-3, nspc-17, nhr-48, T15B12.t1, F19C6.2, 21ur-11063,
Y105C5A.1272, egl-27, M7.15, D1046.11, sls-2.2, K04B12.8, K11H12.12, W03G11.t1, ZK287.12, F58A3.6, plrg-1, M163.t1, nhr-35, F22E12.10, fbxl-2, F52D10.12, set-21, C04C11.8, grk-1, T09B4.21, mir-90, his-61, C06A1.9, T02E1.9, rpl-15,
apa-2, nhr-32, F09C8.2, wwp-1, R04D3.t2, epg-7, F57B10.18, R106.6, dlg-1, Y111B2A.34, C52B9.16, K11H12.13, F31F7.6, arf-1, K11H12.8, R04D3.t3, ecps-1, his-32, act-2, hil-7, ubql-1, rps-24, R08C7.19, 21ur-10433, atx-2,
WBGene00014473, K04B12.2, tsr-2, C25F6.12, srpr-1.1, F47F6.15, C37A2.t1, W05B2.8, rpr-1, rps-19, mif-4, ZC334.14, R106.8, eel-1, 21ur-10547, C28G1.t1, srpr-2.2, cpr-9, F55A11.13, vps-25, F57F5.7, sup-5, vpr-1, W03C9.9, nhr-49,
21ur-9639, W09G10.t3, F33G12.t1, Y71A12B.28, F40F11.5, C53C7.t2, unc-11, C07A12.19, Y67D8A.7, R05F9.14, sup-37, Y49E10.36, unc-115, F40F11.3, F38E9.8, C28G1.8, pdtf-1, F33A8.11, rrn-4.8, F12F6.1, Y18D10A.3, efa-6, 21ur-15064, 21ur-14492, C28G1.2,
Y110A7A.24, sms-2, F55A11.10, kin-29, twf-2, M02F4.t1, T13C5.6, 21ur-7725, his-31, T21B4.t1, egg-5, fkh-7, WBGene00021803, 21ur-8889, mob-3, ubc-3, zfp-1, B0523.6, 21ur-13616, Y24D9A.9, ZC477.4, C26C6.12, F52D10.7, fbxb-58, H09I01.4,
linc-44, T03F7.8, F54D5.5, R144.16, unc-14, C41C4.11, tos-1, dnj-28, rpl-3, pdi-3, 21ur-13102, mdl-1, 21ur-6602, R11.t1, C05D2.17, his-72, rrn-4.7, C10G11.13, 21ur-9674, F10C1.16, T20F10.2, C10F3.15, ZK20.9, 21ur-14806, miz-1,
B0393.10, malt-1, larp-1, F01G12.9, ZK377.13, mir-51, 21ur-13939, alg-5, pqn-42, R11.t3, pdi-2, ZC506.1, ZK643.9, 21ur-9015, T05B11.13, C05D2.13, 21ur-6692, 21ur-14983, T04C12.24, C09E7.4, 21ur-6499, R12E2.18, C26C6.14, Y51H4A.939, F15G9.8,
21ur-4225, 21ur-12119, 21ur-2264, C50H11.17, Y97E10B.12, B0348.10, F32H2.13, mrck-1, W06H8.12, sls-1.11, C53C7.t1, F47F6.13, spc-1, T21B4.19, ZK1053.2, cki-1, epc-1, W05H7.1, bet-2, ain-1, Y43F8B.2, ZK20.8, linc-103, lmp-1, eat-16,
coel-1, hsr-9, act-1, mir-55, F57G12.1, ZK377.7, cox-5B, C51F7.3, din-1, F13D12.11, ZC455.t1, tub-2, T21B4.18, rrn-4.13, F54C9.14, rgs-6, C30E1.9, F44E5.4, Y39E4B.6, ZK994.7, F22E12.9, 21ur-13979, pqbp-1.2, sls-2.4, Y22D7AL.10,
C25F6.10, F13D11.13, F44E5.5, srh-2, F29F11.8, 21ur-14027, R04A9.t1, C41G11.20, F36H1.17, T19C3.11, T23F11.9, C14F11.14, drr-2, ipla-6, tag-340, B0365.10, sls-1.4
